microRNA set: nuclear RNA surveillance (GO:0071027)
Species: Mus musculus
Database: miEAA, GO Annotations indirect mature

microRNAs (3):
- mmu-miR-30e-5p
- mmu-miR-136-5p
- mmu-miR-17-5p
